Organism: Homo sapiens
Source: Enrichr library lncHUB lncRNA Co-Expression
Set type: genes whose expression correlates most with the named gene across public RNA-seq samples
Resource: https://amp.pharm.mssm.edu/lnchub/

Genes (100):
- TMEM115 (transmembrane protein 115)
- STX5 (syntaxin 5)
- SWI5 (SWI5 homologous recombination repair protein)
- FKBP2 (FKBP prolyl isomerase 2)
- TCTA (T cell leukemia translocation altered)
- NDUFAF3 (NADH:ubiquinone oxidoreductase complex assembly factor 3)
- FYB2 (FYN binding protein 2)
- AUH (AU RNA binding methylglutaconyl-CoA hydratase)
- TADA2B (transcriptional adaptor 2B)
- DNAJC30 (DnaJ heat shock protein family (Hsp40) member C30)
- UCK1 (uridine-cytidine kinase 1)
- ABHD14B (abhydrolase domain containing 14B)
- PIGV (phosphatidylinositol glycan anchor biosynthesis class V)
- NFIC (nuclear factor I C)
- EDF1 (endothelial differentiation related factor 1)
- GMPPB (GDP-mannose pyrophosphorylase B)
- TMCO4 (transmembrane and coiled-coil domains 4)
- EIF4EBP3 (eukaryotic translation initiation factor 4E binding protein 3)
- RAP1GAP (RAP1 GTPase activating protein)
- NAGLU (N-acetyl-alpha-glucosaminidase)
- LMF1 (lipase maturation factor 1)
- ECI1 (enoyl-CoA delta isomerase 1)
- ACADL (acyl-CoA dehydrogenase long chain)
- GHDC (GH3 domain containing)
- CACFD1 (calcium channel flower domain containing 1)
- ORAI3 (ORAI calcium release-activated calcium modulator 3)
- PTGR2 (prostaglandin reductase 2)
- FMC1 (formation of mitochondrial complex V assembly factor 1)
- TMEM205 (transmembrane protein 205)
- SLC25A45 (solute carrier family 25 member 45)
- CTDSP1 (CTD small phosphatase 1)
- LRMDA (leucine rich melanocyte differentiation associated)
- MIEF2 (mitochondrial elongation factor 2)
- SDSL (serine dehydratase like)
- C11orf52 (chromosome 11 open reading frame 52)
- CYB561D2 (cytochrome b561 family member D2)
- ARHGAP6 (Rho GTPase activating protein 6)
- KLK15 (kallikrein related peptidase 15)
- UBXN6 (UBX domain protein 6)
- ECHDC2 (enoyl-CoA hydratase domain containing 2)
- NHERF2 (NHERF family PDZ scaffold protein 2)
- DNAJC4 (DnaJ heat shock protein family (Hsp40) member C4)
- ALG2 (ALG2 alpha-1,3/1,6-mannosyltransferase)
- FBXW4 (F-box and WD repeat domain containing 4)
- TMEM222 (transmembrane protein 222)
- GPRC5C (G protein-coupled receptor class C group 5 member C)
- RAB17 (RAB17, member RAS oncogene family)
- NUPR1 (nuclear protein 1, transcriptional regulator)
- WBP1 (WW domain binding protein 1)
- OSCP1 (organic solute carrier partner 1)
- CGNL1 (cingulin like 1)
- CERS4 (ceramide synthase 4)
- TMEM192 (transmembrane protein 192)
- MTFR1L (mitochondrial fission regulator 1 like)
- CCDC159 (coiled-coil domain containing 159)
- DHRS12 (dehydrogenase/reductase 12)
- HPN (hepsin)
- TEX264 (testis expressed 264, ER-phagy receptor)
- THNSL2 (threonine synthase like 2)
- ZER1 (zyg-11 related cell cycle regulator)
- PHYHD1 (phytanoyl-CoA dioxygenase domain containing 1)
- TXNRD2 (thioredoxin reductase 2)
- CCDC110 (coiled-coil domain containing 110)
- IVD (isovaleryl-CoA dehydrogenase)
- JMJD8 (jumonji domain containing 8)
- TCEA3 (transcription elongation factor A3)
- PEX11G (peroxisomal biogenesis factor 11 gamma)
- NSUN7 (NOP2/Sun RNA methyltransferase family member 7)
- SIL1 (SIL1 nucleotide exchange factor)
- TMEM42 (transmembrane protein 42)
- INO80B-WBP1 (INO80B-WBP1 readthrough (NMD candidate))
- SURF1 (SURF1 cytochrome c oxidase assembly factor)
- PTPA (protein phosphatase 2 phosphatase activator)
- NOXA1 (NADPH oxidase activator 1)
- PHPT1 (phosphohistidine phosphatase 1)
- SLC39A13 (solute carrier family 39 member 13)
- TMEM129 (transmembrane protein 129, E3 ubiquitin ligase)
- COQ6 (coenzyme Q6, monooxygenase)
- PNPLA7 (patatin like domain 7, lysophospholipase)
- HINT2 (histidine triad nucleotide binding protein 2)
- ZNF747 (zinc finger protein 747)
- FBXL9P (F-box and leucine rich repeat protein 9, pseudogene)
- MARCHF2 (membrane associated ring-CH-type finger 2)
- PIGQ (phosphatidylinositol glycan anchor biosynthesis class Q)
- GPX4 (glutathione peroxidase 4)
- CATIP (ciliogenesis associated TTC17 interacting protein)
- TMEM219 (transmembrane protein 219)
- IFT43 (intraflagellar transport 43)
- RORC (RAR related orphan receptor C)
- MRPL41 (mitochondrial ribosomal protein L41)
- MORN1 (MORN repeat containing 1)
- RILP (Rab interacting lysosomal protein)
- COQ4 (coenzyme Q4)
- C11orf71 (chromosome 11 open reading frame 71)
- SMPD1 (sphingomyelin phosphodiesterase 1)
- ZC2HC1C (zinc finger C2HC-type containing 1C)
- SMDT1 (single-pass membrane protein with aspartate rich tail 1)
- OCEL1 (occludin/ELL domain containing 1)
- GPR108 (G protein-coupled receptor 108)
- ZBTB42 (zinc finger and BTB domain containing 42)

Gene list: LINC00963
